# Gross motor impairment

Organism: Homo sapiens
Source: DisGeNET, all sources
Class: Finding

Score 0.1 to 0.3 (22):
SNHG14, KCNQ2, NDN, PEX1, SNRPN, SPG7, MKRN3, PDHX, HERC2, LARGE1, MKRN3-AS1, POMT1, NPAP1, GMPPB, POMT2, MAGEL2, FKRP, FOXP2, PWAR1, SNORD115-1, PWRN1, SNORD116-1

UMLS: C0556280
